# RNA processing (GO:0006396)

Organism: Rattus norvegicus
Source: miEAA, GO Annotations indirect mature

microRNAs (2):
- rno-miR-141-3p
- rno-miR-21-5p
